Organism: Mus musculus
Source: miEAA, GO Annotations indirect mature

microRNAs (8):
- mmu-miR-1894-5p
- mmu-miR-692
- mmu-let-7b-5p
- mmu-miR-200b-3p
- mmu-miR-3473c
- mmu-miR-686
- mmu-miR-200c-3p
- mmu-miR-429-3p

microRNA set: primary lung bud formation (GO:0060431)
